Organism: Homo sapiens
Source: ChEA3 tissue library, circulatory
Content: genes co-expressed with the factor in samples of this tissue

Co-expressed genes (300):
ELK3, NR2F2, AQP5, DLL1, RP11-183G22.1, ZNF467, GDF3, PIK3C2B, KCTD12, MYRIP, EMCN, WWTR1, AC016894.1, GPR146, EPAS1, RFK, FAM78A, NFATC1, AP000281.1, ADAMTS18, FLI1, TSPAN18, ZBED3, RP11-159H3.1, ACKR4,
RPL13P12, DEGS2, GDPD5, SLCO2A1, ALDH1A2, SERPINH1P1, TLE3, HOXA10-HOXA9, RPL17P26, GRIK5, RNASE1, BGN, RPL29P3, EEF1A1P22, GS1-184P14.2, PRICKLE1, PBX2, RPS15AP5, BCAM, C17orf58, RAMP2, LINGO1, RPL7AP34, HOXA5, TSPAN5,
CYYR1, ZNF423, HOXA11, EEF1A1P29, RPL5P18, RP11-475C16.1, RP4-706A16.3, RPL29P12, CMIP, RPL5P9, EEF1A1P13, EEF1A1P24, RP11-553P9.1, RPSAP45, MIMS3P, NPR1, INO80B-WBP1, MEX3A, EEF1A1P33, CROT, PLTP, TRIM5, LDB2, RPL7P26, CPNE5,
RPS4XP22, RPL10P1, NHSL2, EIF4BP7, C1orf226, RPL7P12, RP11-10D7.5, RP11-435I10.4, RPL36A-HNRNPH2, SELENON, RPL12P15, RPL21P4, BRD3, USP51, RPL12P8, ADAMTS7P1, SOX4, APLNR, FOXC2, PRCP, UBE2R2, EEF1A1P12, PROCR, SOX13, RPL9P7,
GJA4, EBF4, FTH1P16, REC8, NYNRIN, RPL21P75, RPL5P5, MDK, HIP1, RPL10AP6, RP11-112J1.1, ST8SIA6, RP11-745A24.2, RP11-24H1.1, RP11-7D5.2, WDR45BP1, JPH4, RPL5P27, HAPLN3, EEF1A1P4, MANSC1, CALCRL, GATA2, RP11-296A18.5, RP11-219G10.1,
RPL7P47, RPSAP55, TMCC3, CPLX1, LPCAT2, RP11-564A8.4, RP1-292B18.1, DYRK1B, RTN4RL1, RPL12P33, KLHL13, EEF1A1P19, RP11-691N7.6, HOXA10, RPSAP29, EEF1A1P38, MAPRE2, AR, MARCKSL1, FIGNL2, ADGRA2, RPS3AP43, RALGAPA2, EFCC1, RPS2P48,
RPS26P31, ASS1P11, BANF1P3, FTH1P7, JAG2, NPPC, TMC7, RPL21P9, RP11-439L8.2, RPL13P2, RP11-169K16.8, CTD-2576F9.1, RPS10P28, RUNX1T1, RPS2P35, CNN2P4, VWFP1, SNX19P3, ADCY4, HNRNPA1P12, PABPC1P10, CEP68, SLC5A2, ACE, TRAF7,
AC016712.2, RP3-375P9.2, HOXA9, RPL5P29, RP5-1057J7.1, RP11-342F17.1, ADGRL1, TNFSF10, RPL29P7, RTF1, ZNF362, RPL23AP63, BRD4, EEF1A1P9, CTC-260F20.3, RP11-144C15.2, HOMER3, THSD1, SC22CB-1E7.1, MKNK2, CAVIN2, RPS4XP13, BTF3P13, EIF3F, RPL5P30,
RPL7P11, CMBL, AGBL5, PPP1R14BP2, SLC5A10, ACTN4P1, NACA2, RP11-771F20.1, ZNF711, KLHL4, CIC, RP11-326E7.1, AIF1L, HNRNPA1P34, BFSP1, ZMAT3, OR5AK4P, AQP1, CRTAC1, TSHZ1, AC107983.4, ZNRF1, PDLIM1, HS3ST1, LDLRAD3,
SEMA6C, LAP3P2, HNRNPA1P61, RP11-286H14.4, MAGEH1, TBX1, NRG1, RPS2P4, DAB2IP, HOXA7, EEF1GP3, POTEF, ITGB4, NXN, RP11-574K11.31, SOX18, RP4-595K12.1, SLC6A6, MTMR10, NRP2, TSPAN11, EIF3CL, AC000089.3, SLC30A3, NOP53,
RPL7P5, AC111200.7, CIMAP3, VGLL4, RP11-9L18.2, PIK3R3, EIF4BP2, RPL31P49, RPSAP18, ALDH3A1, NAXE, HNRNPCP3, CCDC88C, HOXD4, DYNC1I1, KMT5AP1, RP11-146N23.1, SNX19P2, AC016708.2, EEF1A1P25, RP11-680G24.4, MLXIP, RPLP0P6, RPL19P20, RPS7P10,
RPS8P3, MTRNR2L3, SLC40A1, RP11-104D3.2, RPL3P7, C1QTNF5, AC073072.7, RPS7P14, RP4-738P11.3, AC009336.19, FXYD6, FCGRT, NOS3, MMP15, HS6ST1P1, TPT1P5, PCDH17, PHC1, JCAD, FBXL7, EEF1A1P28, RPL19P21, TPT1P11, SNN, LEPR

Transcription factor: GATA3 (GATA binding protein 3)
